Kearns-Sayre syndrome
Homo sapiens, DisGeNET, curated associations

UMLS: C0022541
Class: Disease or Syndrome

Associated genes (5):
- MT-TL1 (mitochondrially encoded tRNA leucine 1 (UUA/G)): score 0.40; ORPHANET; 0 papers
- RRM2B (ribonucleotide reductase regulatory TP53 inducible subunit M2B): score 0.31; ORPHANET; 1 papers
- IL1A (interleukin 1 alpha): score 0.30; CTD; 1 papers
- IL1B (interleukin 1 beta): score 0.30; CTD; 1 papers
- MT-ATP8 (mitochondrially encoded ATP synthase 8): score 0.30; ORPHANET; 0 papers
